RAB35
Homo sapiens, miEAA, NPInter mature

microRNAs (18):
- hsa-miR-128-3p
- hsa-miR-130a-3p
- hsa-miR-148b-3p
- hsa-miR-17-3p
- hsa-miR-193b-3p
- hsa-miR-219a-1-3p
- hsa-miR-30d-3p
- hsa-miR-3127-5p
- hsa-miR-3135a
- hsa-miR-3155a
- hsa-miR-4302
- hsa-miR-4308
- hsa-miR-4782-3p
- hsa-miR-509-3-5p
- hsa-miR-509-3p
- hsa-miR-548d-3p
- hsa-miR-6766-3p
- hsa-miR-760
